Disease: metabolic acidosis
Species: Homo sapiens
Database: Rat Genome Database disease ontology annotations
Description: An acquired metabolic disease that characterized by excessive production of acid.
Identifier: DOID:0050758
Synonyms: metabolic acidoses
Parent terms: is a acquired metabolic disease; is a Acidoses
Child terms with annotated genes: diabetic ketoacidosis (9); lactic acidosis (71); Recurrent Metabolic Crises with Variable Encephalomyopathic Features and Neurologic Regression (2)
Evidence codes: IAGP association of genotype and phenotype; ISO sequence orthology

Genes annotated directly (36):
- ARID1B (AT-rich interaction domain 1B): IAGP from ClinVar PMID:10361086
- ASL (argininosuccinate lyase): IAGP from ClinVar PMID:25741868
- CA1 (carbonic anhydrase 1): IAGP from ClinVar PMID:25741868
- CACNA1A (calcium voltage-gated channel subunit alpha1 A): IAGP from ClinVar PMID:26467025
- CRELD1 (CRELD disulfide isomerase 1): IAGP from ClinVar PMID:25741868
- CYP11B2 (cytochrome P450 family 11 subfamily B member 2): IAGP from ClinVar PMID:15240589
- DAB2 (DAB adaptor protein 2): ISO PMID:22357915
- DLD (dihydrolipoamide dehydrogenase): IAGP from ClinVar PMID:11186938
- ECHS1 (enoyl-CoA hydratase, short chain 1): IAGP from ClinVar PMID:25741868
- EDN1 (endothelin 1): treatment, ISO PMID:17255858
- FARS2 (phenylalanyl-tRNA synthetase 2, mitochondrial): IAGP from ClinVar PMID:25741868
- FOXRED1 (FAD dependent oxidoreductase domain containing 1): IAGP from ClinVar PMID:25741868
- GATA6 (GATA binding protein 6): IAGP from ClinVar PMID:25741868
- GATM (glycine amidinotransferase): IAGP from ClinVar PMID:25741868
- HADHB (hydroxyacyl-CoA dehydrogenase trifunctional multienzyme complex subunit beta): IAGP from ClinVar PMID:25741868
- HMGCS2 (3-hydroxy-3-methylglutaryl-CoA synthase 2): IAGP from ClinVar PMID:25741868
- HSD17B10 (hydroxysteroid 17-beta dehydrogenase 10): IAGP from ClinVar PMID:25741868
- HUWE1 (HECT, UBA and WWE domain containing E3 ubiquitin protein ligase 1): IAGP from ClinVar PMID:25741868
- KCNJ16 (potassium inwardly rectifying channel subfamily J member 16): ISO PMID:30605394
- MMUT (methylmalonyl-CoA mutase): IAGP from ClinVar PMID:11528502; IAGP from ClinVar PMID:12402345; IAGP from ClinVar PMID:16435223; 1 more
- MYH9 (myosin heavy chain 9): ISO PMID:22357915
- NDUFV1 (NADH:ubiquinone oxidoreductase core subunit V1): IAGP from ClinVar PMID:23631824
- OCRL (OCRL inositol polyphosphate-5-phosphatase): IAGP from ClinVar PMID:25741868
- OXCT1 (3-oxoacid CoA-transferase 1): IAGP from ClinVar PMID:25741868
- PDHA1 (pyruvate dehydrogenase E1 subunit alpha 1): IAGP from ClinVar PMID:25741868
- PTPN11 (protein tyrosine phosphatase non-receptor type 11): IAGP from ClinVar PMID:11704759
- RHCG (Rh family C glycoprotein): ISO PMID:16144966
- RMND1 (required for meiotic nuclear division 1 homolog): IAGP from ClinVar PMID:25741868
- RUNX2 (RUNX family transcription factor 2): ISO PMID:29420074
- SBDS (SBDS ribosome maturation factor): IAGP from ClinVar PMID:12496757
- SLC26A3 (solute carrier family 26 member 3): IAGP from ClinVar PMID:25741868
- SLC38A3 (solute carrier family 38 member 3): treatment, ISO PMID:16954343
- SLC4A1 (solute carrier family 4 member 1 (Diego blood group)): ISO PMID:19439519
- SLC7A7 (solute carrier family 7 member 7): IAGP from ClinVar PMID:21308987
- TRA2B (transformer 2 beta homolog): IAGP from ClinVar PMID:25741868
- VARS2 (valyl-tRNA synthetase 2, mitochondrial): IAGP from ClinVar PMID:25741868

Genes annotated directly: IAGP from ClinVar (8):
- ARID2 (AT-rich interaction domain 2)
- FOXI1 (forkhead box I1)
- LAS1L (LAS1 like ribosome biogenesis factor)
- MTOR (mechanistic target of rapamycin kinase)
- SLC16A1 (solute carrier family 16 member 1)
- SLC1A4 (solute carrier family 1 member 4)
- SON (SON DNA and RNA binding protein)
- UMOD (uromodulin)

Further genes annotated to more specific terms (73):
- WNT7A (Wnt family member 7A)
- TANGO2 (transport and golgi organization 2 homolog)
- FBXL4 (F-box and leucine rich repeat protein 4)
- TRMU (tRNA mitochondrial 2-thiouridylase)
- SERPINA7 (serpin family A member 7)
- PDP1 (pyruvate dehydrogenase phosphatase catalytic subunit 1)
- TRMT10C (tRNA methyltransferase 10C, mitochondrial RNase P subunit)
- SCN4A (sodium voltage-gated channel alpha subunit 4)
- MT-TL1 (mitochondrially encoded tRNA leucine 1 (UUA/G))
- BCS1L (BCS1 ubiquinol-cytochrome c reductase complex chaperone)
- PC (pyruvate carboxylase)
- HNF4A (hepatocyte nuclear factor 4 alpha)
- MEFV (MEFV innate immunity regulator, pyrin)
- OPA1 (OPA1 mitochondrial dynamin like GTPase)
- DLAT (dihydrolipoamide S-acetyltransferase)
- LARS2 (leucyl-tRNA synthetase 2, mitochondrial)
- LETM1 (leucine zipper and EF-hand containing transmembrane protein 1)
- FOXG1 (forkhead box G1)
- TUFM (Tu translation elongation factor, mitochondrial)
- DNM1L (dynamin 1L)
- LONP1 (lon peptidase 1, mitochondrial)
- PNPT1 (polyribonucleotide nucleotidyltransferase 1)
- TMEM70 (transmembrane protein 70)
- ISCU (iron-sulfur cluster assembly enzyme)
- PNPLA8 (patatin like domain 8, phospholipase A2)
- MT-ND6 (mitochondrially encoded NADH dehydrogenase 6)
- NGLY1 (N-glycanase 1)
- MPC1 (mitochondrial pyruvate carrier 1)
- KCNH5 (potassium voltage-gated channel subfamily H member 5)
- PYGL (glycogen phosphorylase L)
- APOO (apolipoprotein O)
- INSR (insulin receptor)
- RRM2B (ribonucleotide reductase regulatory TP53 inducible subunit M2B)
- PAX4 (paired box 4)
- TSFM (Ts translation elongation factor, mitochondrial)
- SURF1 (SURF1 cytochrome c oxidase assembly factor)
- CHCHD4 (coiled-coil-helix-coiled-coil-helix domain containing 4)
- PDX1 (pancreatic and duodenal homeobox 1)
- OPLAH (5-oxoprolinase, ATP-hydrolysing)
- PDHX (pyruvate dehydrogenase complex component X)
- DNMT3A (DNA methyltransferase 3 alpha)
- ATP5PO (ATP synthase peripheral stalk subunit OSCP)
- SLC25A42 (solute carrier family 25 member 42)
- LOC112939935
- SUCLG1 (succinate-CoA ligase GDP/ADP-forming subunit alpha)
- POLG (DNA polymerase gamma, catalytic subunit)
- TARS2 (threonyl-tRNA synthetase 2, mitochondrial)
- LIAS (lipoic acid synthetase)
- PDHB (pyruvate dehydrogenase E1 subunit beta)
- MRPS23 (mitochondrial ribosomal protein S23)
- TAFAZZIN (tafazzin, phospholipid-lysophospholipid transacylase)
- MT-TS1 (mitochondrially encoded tRNA serine 1 (UCN))
- MYBPC3 (myosin binding protein C3)
- CA5A (carbonic anhydrase 5A)
- CDKL5 (cyclin dependent kinase like 5)
- ARX (aristaless related homeobox)
- SUCLG2 (succinate-CoA ligase GDP-forming subunit beta)
- MRPS16 (mitochondrial ribosomal protein S16)
- SLC25A19 (solute carrier family 25 member 19)
- PLAT (plasminogen activator, tissue type)
- DGUOK (deoxyguanosine kinase)
- HMBS (hydroxymethylbilane synthase)
- RTN4IP1 (reticulon 4 interacting protein 1)
- INS (insulin)
- REN (renin)
- FBP1 (fructose-bisphosphatase 1)
- PALB2 (partner and localizer of BRCA2)
- KCNJ11 (potassium inwardly rectifying channel subfamily J member 11)
- PUS7 (pseudouridine synthase 7)
- AQP2 (aquaporin 2)
- GNB1 (G protein subunit beta 1)
- PPP1R12B (protein phosphatase 1 regulatory subunit 12B)
- AGK (acylglycerol kinase)
